# Ccdc50

Organism: Mus musculus
Source: miEAA, miRTarBase mature

microRNAs (4):
- mmu-miR-324-3p
- mmu-miR-9-5p
- mmu-miR-28a-5p
- mmu-miR-708-5p
